GO term: SMN-Gemin2 complex
Species: Mus musculus
Database: Gene Ontology annotations
Description: A protein complex that contains the survival motor neuron (SMN) protein and Gemin2; may form the stable core of the larger SMN complex.
Identifier: GO:0034718
Parent terms: is a RNA polymerase II transcription regulator complex; is a Sm-like protein family complex
Aspect: cellular component
Evidence codes: ISO sequence orthology; ISS sequence or structural similarity

Genes annotated directly (1):
- Gemin5 (gem nuclear organelle associated protein 5): part of, ISS; ISO
